DNA-templated DNA Replication Maintenance of Fidelity (GO:0045005)
Homo sapiens, Enrichr library GO Biological Process 2026

Set type: genes annotated to a Gene Ontology biological process
Resource: http://www.geneontology.org/

Genes (53):
- RTEL1 (regulator of telomere elongation helicase 1)
- ATRX (ATRX chromatin remodeler)
- FAM111B (FAM111 trypsin like peptidase B)
- FAM111A (FAM111 trypsin like peptidase A)
- CENPS (centromere protein S)
- PRIMPOL (primase and DNA directed polymerase)
- DDX11 (DEAD/H-box helicase 11)
- CAMSAP3 (calmodulin regulated spectrin associated protein family member 3)
- CENPX (centromere protein X)
- TIPIN (TIMELESS interacting protein)
- TONSL (tonsoku like, DNA repair protein)
- RBX1 (ring-box 1)
- RECQL (RecQ like helicase)
- OOEP (oocyte expressed protein)
- ASF1A (anti-silencing function 1A histone chaperone)
- EXD2 (exonuclease 3'-5' domain containing 2)
- CUL4A (cullin 4A)
- ETAA1 (ETAA1 activator of ATR kinase)
- RFWD3 (ring finger and WD repeat domain 3)
- SETMAR (SET and mariner transposase domain methyltransferase)
- CUL4B (cullin 4B)
- BOD1L1 (biorientation of chromosomes in cell division 1 like 1)
- POLG (DNA polymerase gamma, catalytic subunit)
- BLM (BLM RecQ like helicase)
- NUCKS1 (nuclear casein kinase and cyclin dependent kinase substrate 1)
- PCNA (proliferating cell nuclear antigen)
- XRCC3 (X-ray repair cross complementing 3)
- POLD1 (DNA polymerase delta 1, catalytic subunit)
- ATR (ATR checkpoint kinase)
- MMS22L (MMS22 like, DNA repair protein)
- DONSON (DNA replication fork stabilization factor DONSON)
- MUS81 (MUS81 structure-specific endonuclease subunit)
- MCM8 (minichromosome maintenance 8 homologous recombination repair factor)
- TRAIP (TRAF interacting protein)
- RAD51C (RAD51 paralog C)
- MCM9 (minichromosome maintenance 9 homologous recombination repair factor)
- EME2 (essential meiotic structure-specific endonuclease subunit 2)
- WRN (WRN RecQ like helicase)
- PHIP (PHIP subunit of CUL4-Ring ligase complex)
- CDK9 (cyclin dependent kinase 9)
- SLFN11 (schlafen family member 11)
- DDB1 (damage specific DNA binding protein 1)
- EME1 (essential meiotic structure-specific endonuclease 1)
- TIMELESS (timeless circadian regulator)
- POLQ (DNA polymerase theta)
- SMARCAL1 (SNF2 related chromatin remodeling annealing helicase 1)
- KHDC3L (KH domain containing 3 like, subcortical maternal complex member)
- ZRANB3 (zinc finger RANBP2-type containing 3)
- FBH1 (F-box DNA helicase 1)
- POLE (DNA polymerase epsilon, catalytic subunit)
- FANCM (FA complementation group M)
- RAD51 (RAD51 recombinase)
- GEN1 (GEN1 structure-specific endonuclease)
